difficile
Homo sapiens, Harmonizome dataset GeneRIF Biological Term Annotations

Set type: biological term
Association: gene-biological term associations from literature-supported statements describing functions of genes
Measurement: association by literature curation

Genes (27):
- ADORA2B (adenosine A2b receptor)
- BAX (BCL2 associated X, apoptosis regulator)
- BCL2 (BCL2 apoptosis regulator)
- BCL2L1 (BCL2 like 1)
- CASP3 (caspase 3)
- CDC42 (cell division cycle 42)
- COL1A1 (collagen type I alpha 1 chain)
- COL5A1 (collagen type V alpha 1 chain)
- CRP (C-reactive protein)
- CXCL8 (C-X-C motif chemokine ligand 8)
- DEFA1 (defensin alpha 1)
- DEFA3 (defensin alpha 3)
- DEFA5 (defensin alpha 5)
- HSP90B1 (heat shock protein 90 beta family member 1)
- HSPA1A (heat shock protein family A (Hsp70) member 1A)
- HSPA1B (heat shock protein family A (Hsp70) member 1B)
- IL16 (interleukin 16)
- IL4 (interleukin 4)
- LEPR (leptin receptor)
- LSR (lipolysis stimulated lipoprotein receptor)
- MAPK1 (mitogen-activated protein kinase 1)
- MAPK3 (mitogen-activated protein kinase 3)
- NOD2 (nucleotide binding oligomerization domain containing 2)
- RAC1 (Rac family small GTPase 1)
- SLC11A1 (solute carrier family 11 member 1)
- TLR4 (toll like receptor 4)
- TLR5 (toll like receptor 5)
